TG(20:2n6/20:4(8Z,11Z,14Z,17Z)/20:2n6)
Homo sapiens, Harmonizome dataset HMDB Metabolites of Enzymes

Link: http://www.hmdb.ca/metabolites/HMDB53589
Set type: metabolite
Association: protein-metabolite associations by manual literature curation
Measurement: association by literature curation

Genes (34):
APOA1, CPT1A, MOGAT3, CD36, MOGAT2, CPT1B, PLB1, PNLIPRP2, CPT2, P4HB, APOA4, PNPLA4, LIPC, CES1, CEL, APOB, APOA5, MOGAT1, APOE, PNLIP, DGAT1, LPL, LIPG, SLC27A1, LIPF,
PNPLA3, MTTP, APOC3, LIPE, LIPA, MGLL, DGAT2, CETP, PNLIPRP1
